thick sperm flagellum
Mus musculus, Mouse Genome Informatics, Mammalian Phenotype annotations of single-gene genotypes

increased distance across the short axis of the whiplike posterior filiform portion of the spermatozoon that provides sperm motility

Identifier: MP:0009241
Synonyms: thick sperm tail
Parent terms: is a abnormal sperm flagellum thickness

Genes whose perturbation gives this phenotype (6):
- Armc2 (armadillo repeat containing 2): Armc2<em1Pfr>/Armc2<em1Pfr> PMID:30686508
- Ccdc183 (coiled-coil domain containing 183): Ccdc183<em1Osb>/Ccdc183<em1Osb> PMID:37882665
- Cfap43 (cilia and flagella associated protein 43): Cfap43<em1Pfr>/Cfap43<em1Pfr> PMID:29449551
- Cfap61 (cilia and flagella associated protein 61): Cfap61<em1Mngx>/Cfap61<em1Mngx> PMID:34792097
- Drc1 (dynein regulatory complex subunit 1): Drc1<em2Mngx>/Drc1<em2Mngx> PMID:34169321; Drc1<em3Mngx>/Drc1<em3Mngx> PMID:34169321
- Krt19 (keratin 19): Krt19<tm1Alki>/Krt19<tm1Alki> PMID:16015579; Krt19<tm1Alki>/Krt19<+> PMID:16015579
